Organism: Homo sapiens
Source: Harmonizome dataset GeneRIF Biological Term Annotations
Set type: biological term
Association: gene-biological term associations from literature-supported statements describing functions of genes
Measurement: association by literature curation

Genes (20):
CYBA IL6 GNB3 HIF1A MRE11 TP53 IL10RA ERAP1 BRCA2 SLC4A1 KIR2DS2 NPPB MYOC GJA1 LOX TNF GC POMC HLA-C APLN

Gene set: pressures
